Organism: Macaca mulatta
Source: Gene Ontology annotations
Aspect: biological process
Evidence codes: IBA biological aspect of ancestor; IEA electronic annotation

Genes annotated directly (6):
- ULK2 (unc-51 like autophagy activating kinase 2): involved in, IBA
- SSNA1 (SS nuclear autoantigen 1): involved in, IBA; IEA
- ULK1 (unc-51 like autophagy activating kinase 1): involved in, IBA; IEA
- C9orf72 (C9orf72-SMCR8 complex subunit): involved in, IBA; IEA
- SEMA5A (semaphorin 5A): involved in, IBA
- SEMA5B (semaphorin 5B): involved in, IBA

Genes annotated directly: involved in, IEA (6):
- USP9X (ubiquitin specific peptidase 9 X-linked)
- EDN3 (endothelin 3)
- CYFIP1 (cytoplasmic FMR1 interacting protein 1)
- EDN1 (endothelin 1)
- EDN2 (endothelin 2)
- EDNRA (endothelin receptor type A)

Further genes annotated to more specific terms (5):
NRP2, SEMA3F, SLIT1, SLIT2, SLIT3

GO term: axon extension
Long distance growth of a single axon process involved in cellular development.
Identifier: GO:0048675
Synonyms: axon extension involved in development
Parent terms: is a neuron projection extension; part of axonogenesis
Child terms with annotated genes: axon extension involved in axon guidance (5)
